Tumor-infiltrating regulatory T cell, Lung, Non-small Cell Lung Cancer
Homo sapiens, CellMarker 2.0

Papers: Systems biology analysis identifies TNFRSF9 as a functional marker of tumor-infiltrating regulatory T-cell enabling clinical outcome prediction in lung cancer. Computational and structural biotechnology journal 2021 (PMID 33598101)
Tissue: Lung
Condition: Non-small Cell Lung Cancer

Marker genes (6):
- ICOS (inducible T cell costimulator): experiment (PMID 33598101)
- CCR8 (C-C motif chemokine receptor 8): experiment (PMID 33598101)
- CCRL2 (C-C motif chemokine receptor like 2): experiment (PMID 33598101)
- CD83 (CD83 molecule): experiment (PMID 33598101)
- TNFRSF9 (TNF receptor superfamily member 9): experiment (PMID 33598101)
- TIGIT (T cell immunoreceptor with Ig and ITIM domains): experiment (PMID 33598101)
